Organism: Caenorhabditis elegans
Source: WormEnrichr library Anatomic Associations WormBase 2018
Set type: genes associated with an anatomical structure

Genes (237):
jmjd-1.2, ccm-3, mom-2, cul-4, msp-58, mau-2, sygl-1, hmg-5, msp-77, dhc-1, aph-2, cdk-1, msp-62, cdc-25.1, mig-22, vab-1, ncbp-2, msp-32, lst-1, inx-12, lin-8, mex-3, inx-9, dna-2, spe-41,
sqv-1, msp-48, msp-63, msp-57, unc-84, rsd-2, inx-8, msp-54, mex-1, egg-5, spe-10, zyg-12, ced-4, mcm-4, daf-18, csb-1, spe-42, csc-1, inx-11, sas-1, hrde-1, spe-44, set-6, gsp-4, msp-152,
set-2, msp-72, nfyc-1, puf-8, msp-81, mapk-15, kvs-1, msp-38, fem-3, sqv-5, plk-1, tbb-2, nfyb-1, abl-1, plp-1, inx-21, shn-1, nmr-1, deps-1, msp-3, sqv-4, spe-27, cec-4, tcer-1, cey-3,
ubc-16, msp-60, gap-3, ubxn-1, tth-1, inx-22, nog-1, rab-7, msp-142, csr-1, oma-2, spe-8, spe-12, smz-1, C06A5.8, spch-2, gcna-1, nfya-2, meg-3, cdc-25.2, msp-40, msp-71, rab-35, msp-52, dlc-1,
rnp-8, nlp-3, spch-3, spe-9, msp-61, cdc-48.1, F53G12.8, spe-38, msp-49, pfd-3, gck-3, ubc-6, cyk-4, ddx-23, gras-1, msp-10, msp-78, msp-29, spe-46, crt-1, nkcc-1, fer-1, egg-4, msp-33, pha-4,
sas-4, cyb-1, hsp-12.6, air-2, egrh-1, cyp-31A3, msp-56, msp-41, him-4, lin-41, gfi-3, frk-1, snpc-4, spe-6, ubxn-2, puf-5, msp-19, vit-2, msp-59, kin-10, zfp-1, msp-55, mpk-1, nfya-1, ced-3,
mbk-2, msp-50, prde-1, msp-24, hsr-9, cey-4, spe-5, rbx-1, unc-71, lgg-1, sdc-3, msp-46, nhr-23, gsp-3, aipr-1, gnrr-1, such-1, mes-6, msp-36, msp-74, gld-2, rfp-1, rme-6, lin-14, dsb-2,
msp-79, kca-1, bcl-7, ify-1, egl-5, atg-4.2, wee-1.3, spn-4, sqv-7, unc-43, rme-8, lnkn-1, msp-53, peel-1, sydn-1, rha-1, ubxn-3, cey-1, smz-2, zen-4, mrg-1, cav-1, msp-113, sex-1, unc-60,
fan-1, oma-1, hal-2, msp-37, spch-1, msp-42, T01C3.3, mut-14, cpg-1, msp-64, him-3, htas-1, pop-1, msp-76, top-1, mut-16, gid-1, rcq-5, hsp-16.2, msp-51, msp-47, msp-31, spe-26, msp-65, ets-4,
msp-45, ret-1, pos-1, pal-1, dab-1, msp-70, inx-14, smut-1, rme-2, vbh-1, snf-10, cey-2

Gene set: germ cell(WBbt:0006796)
